Organism: Rattus norvegicus
Source: Gene Ontology annotations
Aspect: biological process
Evidence codes: IBA biological aspect of ancestor; IEA electronic annotation; ISO sequence orthology; ISS sequence or structural similarity

Genes annotated directly (10):
- Ascl1 (achaete-scute family bHLH transcription factor 1): acts upstream of or within, ISO | involved in, ISS; IEA; ISO
- Atoh1 (atonal bHLH transcription factor 1): involved in, IBA
- Chrd (chordin): involved in, ISO
- Epop (elongin BC and polycomb repressive complex 2 associated protein): acts upstream of or within, ISO | involved in, IBA
- Id2 (inhibitor of DNA binding 2): acts upstream of, ISS; ISO
- Ihh (Indian hedgehog signaling molecule): involved in, IEA
- Myt1l (myelin transcription factor 1-like): involved in, ISS; IEA; ISO
- Olig3 (oligodendrocyte transcription factor 3): involved in, IEA
- Pou3f2 (POU class 3 homeobox 2): involved in, ISS; ISO
- Shh (sonic hedgehog signaling molecule): acts upstream of or within, ISO | involved in, ISS; IEA

Genes annotated directly: acts upstream of or within, ISO (21):
- Isl1 (ISL LIM homeobox 1)
- Runx1 (RUNX family transcription factor 1)
- Otx2 (orthodenticle homeobox 2)
- Zfp521 (zinc finger protein 521)
- Foxn4 (forkhead box N4)
- Sox2 (SRY-box transcription factor 2)
- Nkx2-1 (NK2 homeobox 1)
- Smad4 (SMAD family member 4)
- Wnt1 (Wnt family member 1)
- Gata2 (GATA binding protein 2)
- Lbx1 (ladybird homeobox 1)
- Gbx1 (gastrulation brain homeobox 1)
- Tgfbr1 (transforming growth factor, beta receptor 1)
- Gli3 (GLI family zinc finger 3)
- Bmp4 (bone morphogenetic protein 4)
- Isl2 (ISL LIM homeobox 2)
- Notch3 (notch receptor 3)
- Notch1 (notch receptor 1)
- Tgfb2 (transforming growth factor, beta 2)
- Ptf1a (pancreas associated transcription factor 1a)
- Nrg1 (neuregulin 1)

Genes annotated directly: acts upstream of or within, ISO | involved in, IEA (6):
Olig1 Olig2 Pax3 Gsx1 Gsx2 Pax7

Further genes annotated to more specific terms (41):
- Prdm12 (PR/SET domain 12)
- Dbx1 (developing brain homeobox 1)
- Six1 (SIX homeobox 1)
- Tlx3 (T-cell leukemia, homeobox 3)
- Lhx3 (LIM homeobox 3)
- Cdc42 (cell division cycle 42)
- Gli2 (GLI family zinc finger 2)
- Tfap2c (transcription factor AP-2 gamma)
- Eya1 (EYA transcriptional coactivator and phosphatase 1)
- Dlx2 (distal-less homeobox 2)
- Nkx2-2 (NK2 homeobox 2)
- Ntrk3 (neurotrophic receptor tyrosine kinase 3)
- Fev (FEV transcription factor, ETS family member)
- Nfib (nuclear factor I/B)
- Mir125a (microRNA 125a)
- Pou4f1 (POU class 4 homeobox 1)
- Bcl11b (BCL11 transcription factor B)
- Prrx1 (paired related homeobox 1)
- Dmrt3 (doublesex and mab-3 related transcription factor 3)
- Hoxd10 (homeo box D10)
- Sox1 (SRY-box transcription factor 1)
- Rbpj (recombination signal binding protein for immunoglobulin kappa J region)
- Tbr1 (T-box brain transcription factor 1)
- Nfix (nuclear factor I X)
- Foxa2 (forkhead box A2)
- Dmrta2 (DMRT-like family A2)
- Pax6 (paired box 6)
- Dll1 (delta like canonical Notch ligand 1)
- Foxg1 (forkhead box G1)
- Jag2 (jagged canonical Notch ligand 2)
- Mnx1 (motor neuron and pancreas homeobox 1)
- Casz1 (castor zinc finger 1)
- Ehmt2 (euchromatic histone lysine methyltransferase 2)
- Hoxc10 (homeo box C10)
- Fezf2 (Fez family zinc finger 2)
- Nfia (nuclear factor I/A)
- Dlx1 (distal-less homeobox 1)
- Lhx6 (LIM homeobox 6)
- Dll4 (delta like canonical Notch ligand 4)
- Foxa1 (forkhead box A1)
- Lmo4 (LIM domain only 4)

GO term: neuron fate commitment
The process in which the developmental fate of a cell becomes restricted such that it will develop into a neuron.
Identifier: GO:0048663
Synonyms: neuron lineage restriction; neuronal lineage restriction
Parent terms: is a cell fate commitment; part of neuron differentiation
Child terms with annotated genes: noradrenergic neuron fate commitment (1); forebrain neuron fate commitment (9); cerebral cortex GABAergic interneuron fate commitment (2); photoreceptor cell fate commitment (3); neuron fate determination (9); neuron fate specification (36); inner ear receptor cell fate commitment (5); subpallium neuron fate commitment (2); ventral spinal cord interneuron fate commitment (9)
